Gene set: abnormal juxtaglomerular cell morphology
Species: Mus musculus (genes given as human orthologs)
Database: Harmonizome dataset MPO Gene-Phenotype Associations
Description: any structural anomaly of the specialized smooth muscle cells that synthesize, store, and secrete renin and are found in the wall of each afferent arteriole of a kidney glomerulus near its point of entry adjacent to a macula densa; J-G cells are distinguished by their granulated cytoplasm and play a critical role in the renin-angiotensin system and thus in renal autoregulation (Mammalian Phenotype Ontology, MP_0011300)
Link: http://www.informatics.jax.org/searches/Phat.cgi?id=MP:0011300
Set type: phenotype
Association: gene-phenotype associations from phenotyping studies of knockout mice
Measurement: association by various assays depending on phenotype

Genes (5):
- AGTR1 (angiotensin II receptor type 1)
- BDKRB2 (bradykinin receptor B2)
- NR3C2 (nuclear receptor subfamily 3 group C member 2)
- REN (renin)
- WT1 (WT1 transcription factor)
